Gene list: MP_INCREASED_VASCULAR_PERMEABILITY
Species: Mus musculus
Database: MSigDB 2026.2.Mm, Mammalian Phenotype Ontology
Description: greater or faster ability of the blood vessels to permit the passage of substances such as fluid, heat, or gases
Exact source: MP:0003070

Members (46):
Ace2 Acta2 Adm2 Adora2b Aggf1 Angptl4 Ankrd17 Arpin Axl Bmpr2 C1qtnf5 Cav1 Cbs Cdh5 Crim1 Cttn Dpp4 Eogt Gas6 Gpr17 Gsn Gulo Id1 Ins2 Krt1
Lcn10 Lrp5 Med1 Mmp9 Mmrn2 Ndp Ngf Nr1h3 Nt5e Pdgfrb Pecam1 Plac8 Plvap Pros1 Ramp2 Serping1 Syde1 Timp1 Trpm4 Vldlr Zfp185
